Organism: Homo sapiens
Source: Harmonizome dataset GO Biological Process Annotations
Set type: biological process
Association: gene-biological process associations from curated gene annotations
Measurement: association by literature curation

Genes (11):
BMP2, BMP4, GREM1, MSX1, MSX2, MYOCD, NOTCH1, RBPJ, SRF, TBX2, TBXT

Gene list: regulation of transcription from rna polymerase ii promoter involved in heart development
Any process that modulates the frequency, rate or extent of transcription from an RNA polymerase II promoter that contributes to the development of the heart over time. (Gene Ontology, GO_1901213)
Link: http://amigo.geneontology.org/amigo/term/GO:1901213
